Cell type: Tumor endothelial cell, Undefined, Esophageal Squamous Cell Carcinoma
Species: Homo sapiens
Database: CellMarker 2.0
Papers: Dissecting the single-cell transcriptome network in patients with esophageal squamous cell carcinoma receiving operative paclitaxel plus platinum chemotherapy. Oncogenesis 2021 (PMID 34697289)
Tissue: Undefined
Condition: Esophageal Squamous Cell Carcinoma

Marker genes (2):
- ACKR1 (atypical chemokine receptor 1 (Duffy blood group)): experiment (PMID 34697289)
- POSTN (periostin): experiment (PMID 34697289)
